Organism: Danio rerio
Source: FishEnrichr library GO Biological Process 2018
Set type: genes annotated to a Gene Ontology biological process

Genes (51):
nlgn3a, grm8b, rims3, grm2b, grik1b, ntf3, cplx2, nlgn3b, nlgn2b, nlgn2a, cplx4c, nptx2a, grm2a, grm6b, grm3, ophn1, slc6a9, cplx4b, nlgn1, mctp2b, clstn3, grm4, grid1a, grid2, bdnf,
atcaya, grm5a, grm1a, mctp1a, rims1b, npas4a, trpm7, cplx4a, mctp2a, si:ch211-81a5, grik4, npas4b, grm8a, mctp1b, grik1a, grm5b, clstn1, grik5, grid1b, hrh1, grm1b, cdh2, rims4, usp46, grm6a,
clstn2a

Gene list: modulation of chemical synaptic transmission (GO:0050804)
